DisGeNET Gene-Disease Associations
Organism: Homo sapiens
Source: Harmonizome
Gene-disease associations sourced from curated repositories, GWAS catalogues, animal models and the scientific literature

## Punctate Palmoplantar Keratoderma
Genes: AAGAB, COL14A1, GJB2, HLA-B

## Female Anorgasmia
Genes: COQ2

## Abnormal Vitreous Humor Morphology
Genes: COL11A1, COL2A1

## Invasive Ductal And Lobular Carcinoma
Genes: CYP19A1, ESR1

## Fish Melanoma
Genes: CDK2, CDKN2A, NTRK1

## Recurrent Lung Cancer
Genes: EGF, EGFR, SMUG1, TP53, WEE1

## Reed Syndrome
Genes: FH

## Radial Aplasia
Genes: CHD7, ESCO2, MPL, TWIST1

## Fournier Gangrene
Genes: POMC, SLC5A2, SLC9A6

## Young Simpson Syndrome
Genes: ALB, KAT6B

## Monoclonal Immunoglobulin M Proteinemia
Genes: MYD88

## Cellular Myxoma
Genes: GNAS

## Joint Tuberculosis
Genes: IFNG, NCAPG2, RHOF, RNF34, TNF

## Familial Hypodontia
Genes: MSX1, MSX2

## Collodion Fetus
Genes: ABCA12, ALOX12B, ALOXE3, TGM1

## Benign Neonatal Epilepsy, Nonfamilial
Genes: KCNQ2

## Cleidocranial Dysplasia, Forme Fruste, With Brachydactyly
Genes: RUNX2

## Acute-On-Chronic Respiratory Failure
Genes: IMMT

## Ugt1A1 Gene Polymorphism
Genes: UGT1A1

## Pericardial Solitary Fibrous Tumor
Genes: SMUG1

## Bacterial Ventriculitis
Genes: CRP, CSF2, FCGR1A, LAMC2

## Hepatoerythropoietic Porphyria
Genes: HPSE, UROD

## Rupture Of Bladder
Genes: ATP7A

## Scapuloperoneal Form Of Spinal Muscular Atrophy
Genes: SMN1, SMN2, TRPV4

## Reticular Pigmentary Degeneration
Genes: EFEMP1, POU3F4

## Okur-Chung Neurodevelopmental Syndrome
Genes: CSNK2A1

## Jc Virus Granule Cell Neuronopathy
Genes: IL7

## Abnormal Involuntary Eye Movements
Anomalous movements of the eyes that occur without the subject wanting them to happen. (Human Phenotype Ontology, HP_0012547)
Genes: BRAF, GM2A, GRIN2A, HTT, MECP2, PAX6

## Isolated Aortic Stenosis
Genes: MMP1, TIMP1, TIMP2

## Gamma Aminobutyric Acid Transaminase Deficiency
Genes: ABAT, TMEM186

